GO term: positive regulation of erythrocyte differentiation
Species: Canis lupus familiaris
Database: Gene Ontology annotations
Description: Any process that activates or increases the frequency, rate or extent of erythrocyte differentiation.
Identifier: GO:0045648
Synonyms: positive regulation of RBC differentiation; positive regulation of red blood cell differentiation; up regulation of erythrocyte differentiation; up-regulation of erythrocyte differentiation; upregulation of erythrocyte differentiation
Parent terms: is a positive regulation of myeloid cell differentiation; is a regulation of erythrocyte differentiation
Regulates: positively regulates erythrocyte differentiation
Aspect: biological process
Evidence codes: IEA electronic annotation; ISS sequence or structural similarity

Genes annotated directly (2):
- PRKDC (protein kinase, DNA-activated, catalytic subunit): involved in, ISS
- GLUL (glutamate-ammonia ligase): involved in, ISS

Genes annotated directly: involved in, IEA (13):
KDM1A, ISG15, MIMS2, ACVR1B, PRMT1, MED1, RHEX, ABCB10, KAT7, INHBA, GATA1, HMGB2, STAT3
